adenosine deaminase deficiency
Danio rerio, Alliance of Genome Resources disease annotations

A severe combined immunodeficiency that is caused by a defective enzyme, adenosine deaminase (ADA), necessary for the breakdown of purines. Lack of ADA causes accumulation of dATP.

Identifier: DOID:5810
Synonyms: ADA; ADA deficiency; ADA-SCID; adenosine deaminase deficient severe combined immunodeficiency; adenosine deaminase-deficient severe combined immunodeficiency disease; agammaglobulinemia, Swiss type
Parent terms: is a agammaglobulinemia; is a severe combined immunodeficiency; is a purine-pyrimidine metabolic disorder
Evidence codes: IEA electronic annotation; TAS traceable author statement

Associated genes (2):
- ada (adenosine deaminase): implicated via orthology, IEA based on ADA (Hsa), Ada (Mmu)
- ada2b (adenosine deaminase 2b): implicated, TAS PMID:38777862
